Organism: Homo sapiens
Source: Harmonizome dataset GO Biological Process Annotations 2015
Set type: biological process

Genes (422):
CDH4 SETX SERPINF1 SOX11 NAP1L2 TRIM67 FRMD7 EPHA4 NDNF GDPD5 SS18L1 PDLIM5 CDON UBE2V2 GPRASP3 ARHGEF1 RAP2A BRINP3 CPEB3 LMTK1 SEZ6 LGALS1 GFI1 BIN1 VEGFA
SSH2 OLIG2 ASCL1 NEURL1 NTRK1 TGIF1 NEUROD1 NDEL1 CAMK1D FOXA2 INPP5J DSCAM ARHGDIA TBR1 DTX1 FKBP1B KCTD11 NUMBL BMP7 KNDC1 NGF KIF13B OBSL1 NEUROG3 ADRA2C
NEUROG1 HMG20B CHN1 NCS1 SYNGAP1 YWHAG TCF4 SIX3 PMP22 CUX2 ID2 STK11 LBX1 TRIM32 IRX3 RAB17 CTDSP1 GOLGA4 IFNG GRIN1 BMPR2 TWF2 ANKRD1 GATA2 EOMES
FUOM IST1 GDI1 PLXNA4 CFL1 DISC1 POU3F2 TCF12 ARSB LRRK2 CXCL12 SPP1 CDKL5 NGEF S1PR5 TCF3 TIMP2 RAPGEF1 LIN28A CAPRIN2 RAP1GAP2 TNIK FGFR1 SEMA3F ADCYAP1
SEMA3A TRPV2 SEMA5A PRKD1 CDC20 HGF CNTF NEFL ACTR3 NDRG4 BMP2 NTF3 MMD FOXA1 THY1 PRPF19 SLIT1 MAPK8IP3 FEZF2 CRP NR2F1 CACNA1A CAMK1 VLDLR STK24
BARHL2 MAP1B MACF1 LRP8 CBFA2T2 SHOX2 CNR1 ULK2 CDK5RAP1 ID4 IL1RAPL1 TNFRSF12A REST MED1 SEMA4F ADRA2B BCL6 PRKCI DIXDC1 DICER1 AVIL RAP1A NRP1 SNAPIN VWC2L
SOX5 PAQR3 PTEN ASPM DNMT3B GORASP1 MEIS1 GPR37L1 EPHA3 SOX8 CHRNB2 SHANK3 KATNA1 RTN4R SEMA7A ILK PTK7 TLX2 SPHK1 JAG1 GSK3B NGFR PREX1 ITGB1 GFAP
KATNB1 GLI2 STMN2 EPHB2 FEZ1 PTPRD SPAG9 NLGN1 SCN1B SSH3 NKX2-5 CDK5R1 NTRK2 RNF6 PLXNB1 EDNRB FKBP4 PHOX2B SOX2 PAK3 BCL11B CCDC88A LYN KANK1 SALL1
ISLR2 EPHB3 EPO TBX6 PTK6 SARM1 SOX9 TIAM1 CNTN2 OMG ARHGAP35 SLC39A12 LPAR1 YWHAH NRCAM CFL2 LZTS1 PTK2 RUFY3 NPTN PAFAH1B1 PTPRO EFNA1 ZFHX3 KLK6
NEFM ITGA3 ROBO1 BRINP1 TNR DVL1 DGUOK FYN BCL2 ETV5 TLE6 PAX6 NOTCH1 DAB1 PSEN1 NTRK3 ITM2C DRAXIN RNF112 GDF5 CNTN4 STK25 BMP6 SSH1 TTC3
DBN1 BEND6 RARB MT3 XK DCC CDC50A LPAR3 KIDINS220 CRX FIG4 EYA1 CHRNA3 CIB1 PTK2B DUOXA1 IL2 KEL CDKL3 DLL1 FGF13 PBX1 MGLL NKX6-1 TRPV4
MEGF8 GPRC5B HEY2 TFAP2A NKX2-2 ULK1 RHOA AMIGO1 DAB2IP MARK2 GLI3 HOXD3 ISL2 WNT5A RND2 ACSL6 TTL CAMK2B SEMA4D SPOCK1 HOXA2 NOTCH3 SRGAP2C NEGR1 SMAD1
VWC2 LMX1A NR2E1 MAPT AKT1 RAPGEF2 APP PQBP1 ECT2 SRF HEYL PALM ATP8A2 GATA3 TENM3 WNT3A CAPRIN1 PLXNA3 NSMF IL6 SIX1 NEUROG2 ADCY6 CIT NLGN3
NREP SKIL VIM SCARF1 CYB5D2 PACSIN1 GRID2 ZNF536 PROX1 LIMK1 ULK4 PTPRG GDF6 KLK8 PLXNB2 HES3 HMG20A SDC2 DPYSL2 BDNF SNX3 ARHGAP4 RELN SNAP25 BRINP2
LINGO1 FBXW8 HES1 MBP MAGI2 ATOH1 NTF4 LRP4 ITPKA BMP5 DNM2 WNT3 RAB11A APBB1 CDK5RAP3 SIPA1L1 RMP64 RTN4 LRRC4C NCOA1 CDK5 TLX3 ABL2 METRN FEZF1
PLK5 ANAPC2 KIAA0319 SHANK1 RARA ARF6 LTK MOB2 NEDD4 ISL1 WNT7A FN1 SPART TP73 RET CDK5RAP2 GDF7 COBL MAG RGS6 MMD2 APOE ZEB1 DPYSL3 NTN1
SLC6A4 MIB1 ROBO2 ATF1 PLK2 MEF2C SRCIN1 ZHX2 FES CTTN HES5 CUX1 CALR BMP4 HDAC2 NEUROD2 ENC1 CNTN1 SOX3 WDR36 SLIT2 CUL7

Gene list: regulation of neuron differentiation
Any process that modulates the frequency, rate or extent of neuron differentiation. (Gene Ontology, GO_0045664)
Link: http://amigo.geneontology.org/amigo/term/GO:0045664
